# Br-HIBO,(R)

Organism: Homo sapiens
Source: Probes & Drugs

Targets (6):
- GRIA1 (glutamate ionotropic receptor AMPA type subunit 1): biochemical pActivity 6.2
- GRIA2 (glutamate ionotropic receptor AMPA type subunit 2): biochemical pActivity 6.2
- GRIA3 (glutamate ionotropic receptor AMPA type subunit 3): biochemical pActivity 6.2
- GRIA4 (glutamate ionotropic receptor AMPA type subunit 4): biochemical pActivity 6.2
- GRIK1 (glutamate ionotropic receptor kainate type subunit 1): cellular pActivity 5.32
- GRIN2C (glutamate ionotropic receptor NMDA type subunit 2C): biochemical pActivity 4.47
